# ZNF501 (zinc finger protein 501)

Organism: Homo sapiens
Source: ChEA3 tissue library, pancreas
Content: genes co-expressed with the factor in samples of this tissue

Co-expressed genes (300):
FBXO8, RP11-369J21.13, MRPS15P1, GTF2B, TINF2, PRPF18, SEC62, CD86, KLHL32, CCL3, C21orf91, AF186192.5, JHY, SGMS1, RP11-555K12.1, CYP39A1, SPATS1, KLHL8, RAB8B, HBP1, HDHD2, C2orf42, RALYL, RAB18, GPR183,
OR2C3, CDYL2, CAPZA2, CNOT6L, UBE2D1, NPL, PLEKHF2, MICU2, PPM1A, JAZF1, ADAMTS5, TANK, DPY19L2P4, TSHB, SNX2, CD8B2, RASSF5, BBS9, CLEC4A, CD302, IGKV1-12, TPT1, ZMAT2, ZSCAN12, CDK14,
SMARCE1, COG2, CH17-385C13.2, RNF13, EIF3L, OSTF1, PELI1, CYYR1, EIF4E3, AP000295.9, RPL22, RNF2, HMGB3P22, RP11-517B11.6, PTGFR, ZNF559, DNASE2B, NRBF2, ZNF781, MYRIP, CD300C, RSBN1, RXRG, RHCE, CSTF2T,
CREB1, MPP7, SHOC2, ZNF148, GPR137B, ZFAND6, ERMAP, CCL3L3, LRRN3, DCK, MINAR1, CHRNB3, ELF1, PDCL, TNFAIP8, ABI1, HARBI1, FGFR1OP2, ARL6IP5, FNDC9, TIGD7, YPEL5, KRCC1, ZBTB6, LZIC,
RP11-212D19.4, GNG2, EXOC6, CDC73, MRFAP1L1, RPL17P1, RPS6, UBE2J1, RPL13AP23, VEGFD, METTL14, DPP8, RP11-79C6.1, CNOT7, PRUNE1, SUSD4, GCA, RBMXL1, CH17-38B12.4, CLCP2, CTSO, KCTD9P1, TSPAN12, RIC8B, VAV3,
CXCL8, FMR1NB, ARL14EP, RP11-480N24.4, LCA5, RP11-626K17.5, RNF11, PPP2R3C, BICRAL, RP11-5P18.3, CERT1, TXNDC16, C1DP5, TMEM273, FAM107B, AC245015.1, RPL39P38, RPL5, RP11-549B18.3, CLIC2, CTC-429C10.7, PON3, RP11-534P19.1, ATF1, RP11-26J3.4,
MORF4L1, IL13RA2, RARRES2P8, RPL23AP91, AC004754.3, SLC9C2, AL138706.1, EDDM3A, OR5BE1P, CTD-2552B11.3, RP5-1059H15.1, KRTAP23-1, ARL15, SETD3, OR6C76, RABL3, CLTRN, RP3-323K23.3, RP5-1068H6.1, TENT5C, AC144568.4, RP1-90J20.14, RP11-3J11.1, RP11-312B18.1, HNRNPH2,
PUDPP3, RP11-812D23.1, TSNAX, MAPRE2, TSSK1B, FGF9, KRTAP13-1, SRSF8, SCP2, RAG1, ARHGEF3, RAB39B, GOLPH3L, RGS7BP, ARB2A, SALL4P5, RP11-337C18.4, SMAP2, TDRD9, RP1-8B22.2, CAB39L, RPS26P13, OR13D1, CMPK1, TRGVB,
RCBTB2, PWWP3B, FBXO7, VAMP4, BPGM, CTD-2272G21.3, AC015922.7, MTND1P16, TRAF6, ZNF836, DDX4, NCOA4, AC016582.2, PRR13P3, MCCD1P2, TXNDC8, OSTCP6, LARP7P2, VN1R107P, MTND6P6, RP11-972P1.8, RP11-93M12.1, TAF13P2, RP11-849F2.7, RP11-208G20.3,
AC087392.1, AP5M1, ZNF350, ZNF962P, UPRT, EIF4E2P2, CTC-523E23.10, PRKCH, ACBD3, ZNF658B, RP3-399J4.2, APPL1, SH3GLB1, CTB-16J4.1, CUL4AP1, RP11-453E17.3, STAT4, RP11-163O19.16, CENPBD1P, GARIN1B, HMGB1P16, CCNJP2, MISO1, HSD17B7P1, NT5C1B,
SUCLA2P3, CTD-2514C3.1, MANSC4, MYCT1, PNRC1, CRNKL1, GKAP1, ST13, CYRIA, NUDT16, IRF2, NEK1, CTB-113I20.1, PNOC, PDCD4, VAPB, JRKL, MTCO1P35, RP11-586E1.1, TTC5, RPL12P11, AL049758.2, FBXL5, C5orf58, RP11-556O9.3,
NSUN3, KIAA0232, RP11-684B2.3, CBY3, PCDHA1, RAP1A, ALOX5AP, RBM23, HELQ, ODF4, PEX2, HECA, EIF4E1B, SPAG11B, PHB1P1, RABEP1, PPM1B, PTPRA, HIPK3, CYFIP2, RP11-40C6.2, NECAP1P2, PKD2L1, RPS3AP6, HMGB1P17
